HMX2 (H6 family homeobox 2)
Homo sapiens, ChEA3 tissue library, lymphatic

Content: genes co-expressed with the factor in samples of this tissue

Co-expressed genes (300):
NMU, HIGD1AP10, PDCL2, IGHV3-22, IGHV1-18, IGKV3-15, SERPINA9, CTD-2557P19.4, MS4A12, NKX6-3, TOR3A, POU2AF2, CEND1, SERPINA12, RBMY1A3P, LIPI, TRBV29OR9-2, MEF2B, APOBEC1, RGS21, IGHVII-60-1, MYBPH, ANKRD34B, MYBPC1, HIRAP1,
TBXT, BTNL2, AC010141.8, RP11-433C9.3, RP11-417P24.1, CCDC140, IBSP, RP11-49G2.4, AC016717.1, IZUMO4, PLPP4, NEUROG2, RPL32P9, IGHM, NPAS1, RASGRF1, RP11-240G22.1, DUSP29, CCDC85A, ARX, CD72, FCRLB, AP003385.2, CAMK2B, RP11-216P6.2,
RP11-1053O12.1, ACY3, RP11-349G13.2, RP11-228G3.1, PIP, LSAMP, VCX, KCNJ11, DEFB117, RBMY2HP, HMCES, RPS6P23, CD1C, RP11-359P18.1, RP11-272G22.1, RP11-155G14.1, FKBP3, WNT2, USP2, RP11-486O13.5, IGKV2-23, CHRNA1, SH3GL2, CRYBA4, AC007274.5,
SERPINA2, SGPP1, MTUS2, RASSF6, IGLJ1, OR8Q1P, IGHD3-16, CBX3P6, GNG13, RP11-139G7.1, JCHAIN, RP11-703I16.3, MAG, IGHVII-22-1, XXBAC-BPG248L24.10, MAP3K7CL, FCRLA, IGLV3-7, RPS29P2, RP11-125A15.3, PHF6, FANCA, ASB13, CH507-236L23.4, MRPS18CP4,
RP11-673C5.1, IGKV1-22, LL0YNC03-29C1.1, FCGR2B, CORO6, FAM184A, GS1-304P7.1, RP11-334E6.2, IGHD2-2, RGS13, ATP6V1C2, LDLRAD2, CTSH, PRELID3BP11, TCL1A, MS4A13, RP11-1094M14.1, FCGR2C, IGHJ3P, ELL3, RBBP7, POU2AF3, GALNT14, NLRP4, IFI27L2,
MMP11, RP11-266I3.7, SHISA3, CTSZ, SPIB, IGLJ5, IRAG2, LSM7, MMP3, GCHFR, RAC1P8, BASP1, VDAC1P9, SPMIP7, POU4F1, TOMM20P3, IMP4, CCL18, GNAO1, RP11-63E5.1, RP11-461O14.3, EED, MYF6, TCEA1, E2F5,
RP11-848P1.7, NT5C, DEF8, BIK, CFAP73, PLEK, GCSAM, LSM8, SNRNP25, HMGN1, GTF3A, ZNF706, SNRPA, LYSMD2, RP3-432I18.1, CRYBB1, SLC8A3, BCAT2, USF1, HLA-DMA, RP11-494O16.3, BCKDHB, POLD4, PNLIP, RPL23AP94,
NANS, RPS28P7, ESPNP, CH507-216K13.1, PTPN18, RP11-768G7.1, RP11-398A8.2, CD40, RP1-321E8.5, RP1-161N10.1, RP11-434D2.11, FMN2, NAPSB, TBX10, DRAM2, RP11-399D15.1, PRKCD, CFAP20DC, ZNF581, KRTAP4-11, IL40, SLC6A5, TOMM6, PARP1, H2AZ2,
TTTY25P, ZNF215, UBE2J2, METAP2, UBE2J1, SPI1, RFTN1, PRPSAP2, BLOC1S2, TNFRSF17, RP11-231E6.3, RP11-601I15.1, CCL19, JTB, RP11-132M7.2, LSM2, HPRT1, CKS2, IFI30, EAF2, ANGPTL6, OAZ1, RP11-453O22.1, GPR137B, HTRA3,
POU3F3, KCNN3, PRDM15, DENND6B, CALML4, LTF, RBM17, KLHL6, RASAL1, RP11-149F8.3, ZNF511, CES5A, ARPC3, FOXG1, RP1-96H9.5, CALHM3, XKRX, TUBB4BP3, RBMY1D, ARHGAP44, AC131056.6, ANP32B, GEMIN7, UBD, IGLJ4,
TAS1R1, RPL27A, PXDNL, CDRT15P14, CHCHD1, RMI2, IL18, RP11-108K14.8, LTO1P1, PRELID2P1, SLC25A5, BCL7A, KRT18P41, RPL12P12, CTD-2517O10.5, AC098828.3, RP5-1068B5.1, HMGB1P1, NR1H3, CIAO2A, MAGEF1, RPL8, FDCSP, MXD3, ADAMTS14,
BTN1A1, HMX1, CXCL10, RPL39P38, MAN2B1, MRPL54, RP11-187C18.4, MRPL23, AC004980.8, AC109638.1, LSM4, TBCA, ADAMDEC1, DUT, MRPL53, RP11-104D21.1, RASSF4, POLR2J, GEN1, UBL5, RP11-46D6.4, ZBTB48, ZPBP, RWDD3, TICAM2
